Sin3 complex
Homo sapiens, Harmonizome dataset GO Cellular Component Annotations 2023

A multiprotein complex that functions broadly in eukaryotic organisms as a transcriptional repressor of protein-coding genes, through the gene-specific deacetylation of histones. Amongst its subunits, the Sin3 complex contains Sin3-like proteins, and a number of core proteins that are shared with the NuRD complex (including histone deacetylases and histone binding proteins). The Sin3 complex does not directly bind DNA itself, but is targeted to specific genes through protein-protein interactions with DNA-binding proteins. (Gene Ontology, GO_0016580)

Link: http://amigo.geneontology.org/amigo/term/GO:0016580
Set type: cellular component
Association: gene-cellular component associations from curated gene annotations
Measurement: association by literature curation

Genes (22):
- ARID4A (AT-rich interaction domain 4A)
- ARID4B (AT-rich interaction domain 4B)
- BRMS1 (BRMS1 transcriptional repressor and anoikis regulator)
- BRMS1L (BRMS1 like transcriptional repressor)
- CSNK2A1 (casein kinase 2 alpha 1)
- HDAC1 (histone deacetylase 1)
- HDAC2 (histone deacetylase 2)
- ING1 (inhibitor of growth family member 1)
- ING2 (inhibitor of growth family member 2)
- MORF4L1 (mortality factor 4 like 1)
- OGT (O-linked N-acetylglucosamine (GlcNAc) transferase)
- PHF12 (PHD finger protein 12)
- RBBP4 (RB binding protein 4, chromatin remodeling factor)
- RBBP7 (RB binding protein 7, chromatin remodeling factor)
- SAP30 (Sin3A associated protein 30)
- SAP30L (SAP30 like)
- SF3B3 (splicing factor 3b subunit 3)
- SIN3A (SIN3 transcription regulator family member A)
- SIN3B (SIN3 transcription regulator family member B)
- SINHCAF (SIN3-HDAC complex associated factor)
- SUDS3 (SIN3A corepressor complex component SDS3)
- TET1 (tet methylcytosine dioxygenase 1)
